regulation of protein processing
Caenorhabditis elegans, Gene Ontology annotations

Any process that modulates the frequency, rate or extent of protein processing, a protein maturation process achieved by the cleavage of a peptide bond or bonds within a protein.

Identifier: GO:0070613
Synonyms: regulation of protein maturation by peptide bond cleavage
Parent terms: is a regulation of proteolysis; is a regulation of protein maturation
Regulates: regulates protein processing
Child terms with annotated genes: positive regulation of protein processing (2)
Aspect: biological process
Evidence codes: IMP mutant phenotype

Genes annotated directly (2):
- cpl-1 (Cathepsin L-like): involved in, IMP PMID:15456850; IMP PMID:24829385
- cpi-2 (Cystatin cpi-2): involved in, IMP PMID:16857685

Further genes annotated to more specific terms (2):
ced-3, ced-4
